Organism: Homo sapiens
Source: GTRD 20.06 (part 5 of 6)
Method: at least one ChIP-seq meta-cluster of the factor in the promoter, -1000 to +100 bp from the transcription start site

Bound genes, continued:
NAGA, NAGK, NAGLU, NAGPA, NAIF1, NALCN, NALT1, NAMPT, NAMPT-AS1, NANOS3, NANP, NAP1L1, NAP1L1P3, NAP1L4, NAPA, NAPEPLD, NAPG, NAPRT, NAPSB, NARF, NARF-AS2, NARS1, NARS2, NASP, NAT10,
NAT9, NAV2, NAV2-AS5, NAV3, NAXE, NBAS, NBEA, NBEAL1, NBEAL2, NBN, NBPF1, NBPF11, NBPF12, NBPF3, NBPF9, NBR1, NBR2, NCALD, NCAM1, NCAM1-AS2, NCAM2, NCAPD2, NCAPD3, NCAPG, NCAPG2,
NCAPH2, NCBP1, NCBP2, NCBP2AS2, NCBP3, NCDN, NCEH1, NCF2, NCF4, NCKAP1, NCKAP1L, NCKAP5-AS2, NCKAP5L, NCKIPSD, NCLN, NCOA2, NCOA3, NCOA4, NCOA5, NCOA7, NCOA7-AS1, NCOR1, NCOR2, NCSTN, NDC1,
NDC80, NDE1, NDEL1, NDFIP1, NDOR1, NDRG1, NDRG2, NDRG3, NDRG4, NDST2, NDST3, NDUFA10, NDUFA11, NDUFA12, NDUFA13, NDUFA2, NDUFA3, NDUFA5, NDUFA6, NDUFA6-DT, NDUFA7, NDUFA9, NDUFAB1, NDUFAF1, NDUFAF3,
NDUFAF4, NDUFAF5, NDUFAF6, NDUFAF7, NDUFAF8, NDUFB1, NDUFB10, NDUFB11, NDUFB2, NDUFB3, NDUFB4P12, NDUFB5, NDUFB6, NDUFB7, NDUFB8, NDUFB9, NDUFC1, NDUFC2, NDUFC2-KCTD14, NDUFS1, NDUFS2, NDUFS3, NDUFS4, NDUFS5, NDUFS6,
NDUFS7, NDUFS8, NDUFV1, NDUFV1-DT, NDUFV2, NDUFV2-AS1, NDUFV3, NEAT1, NEB, NEBL, NECAB3, NECAP1, NECAP1P2, NECAP2, NECTIN1, NECTIN2, NECTIN3, NEDD1, NEDD4L, NEDD8, NEDD8-MDP1, NEDD9, NEFL, NEGR1, NEIL2,
NEIL3, NEK10, NEK2, NEK2-DT, NEK4, NEK5, NEK6, NEK7, NEK8, NEK9, NELFA, NELFB, NELFE, NELL2, NEMF, NEMP1, NEMP2, NEMP2-DT, NEO1, NEPRO-AS1, NET1, NETO2, NEU1, NEU3, NEURL1-AS1,
NEURL2, NEURL3, NEURL4, NEUROD4, NEUROG1, NEUROG3, NEXN, NEXN-AS1, NF1, NF2, NFAM1, NFASC, NFAT5, NFATC3, NFATC4, NFE2, NFE2L2, NFIA, NFIA-AS1, NFIB, NFIB-AS1, NFIC, NFIL3, NFIX, NFKB1,
NFKB2, NFKBIA, NFKBIB, NFKBID, NFKBIE, NFKBIL1, NFKBIZ, NFRKB, NFU1, NFX1, NFXL1, NFYA, NFYB, NFYC, NGB, NGDN, NGEF, NGF-AS1, NGFR, NGLY1, NGRN, NHEJ1, NHERF2, NHERF4, NHLRC1,
NHLRC2, NHLRC3, NHLRC4, NHP2, NHSL1, NIBAN1, NIBAN2, NIBAN3, NICN1, NICOL1, NIF3L1, NIFK, NIFK-AS1, NIM1K, NIN, NINJ1, NINJ2, NINJ2-AS1, NIP7, NIPA2, NIPAL1, NIPAL2, NIPAL3, NIPBL, NIPSNAP1,
NIPSNAP2, NIPSNAP3A, NISCH, NIT1, NIT2, NKAIN4, NKAP, NKAPD1, NKAPP1, NKG7, NKILA, NKIRAS1, NKIRAS2, NKTR, NKX3-1, NKX6-3, NLE1, NLGN1, NLGN2, NLK, NLRC4, NLRC5, NLRP1, NLRP12, NLRP3,
NLRX1, NMB, NME1, NME1-NME2, NME2, NME3, NME4, NME6, NME7, NMI, NMNAT1, NMNAT2, NMNAT3, NMRAL1, NMRAL2P, NMT1, NMT2, NNMT, NOB1, NOC2L, NOC2LP1, NOC3L, NOC4L, NOD1, NOG,
NOL10, NOL11, NOL12, NOL3, NOL4, NOL4L, NOL6, NOL7, NOL8, NOL9, NOLC1, NOM1, NOP10, NOP14, NOP16, NOP2, NOP53, NOP56, NOP58, NOP9, NOPCHAP1, NORAD, NOS1AP, NOS3, NOSIP,
NOTCH1, NOTO, NOTUM, NOVA1-DT, NOX1, NOX4, NOX5, NOXA1, NOXO1, NOXRED1, NPAS2, NPAT, NPB, NPC1, NPC2, NPDC1, NPEPPSP1, NPHP3, NPHP3-ACAD11, NPHP4, NPHS1, NPIPB14P, NPIPB8, NPL, NPLOC4,
NPM1P50, NPM1P52, NPM2, NPM3, NPPA-AS1, NPPB, NPR3, NPRL2, NPSR1, NPSR1-AS1, NPTN, NPW, NQO1, NQO1-DT, NQO2, NQO2-AS1, NR0B2, NR1D1, NR1D2, NR1H2, NR1H3, NR1H4, NR1I2, NR2C1, NR2C2,
NR2C2AP, NR2E3, NR2F1-AS1, NR2F2-AS1, NR2F6, NR3C1, NR3C2, NR4A1, NR4A2, NR4A3, NR5A1, NR6A1, NRARP, NRAS, NRAV, NRBF2, NRBP1, NRBP2, NRDC, NRDE2, NREP, NRF1, NRG1-IT1, NRG2, NRIP1,
NRIP3-DT, NRL, NRP1, NRP2, NRSN2, NRSN2-AS1, NRXN1, NRXN3, NSA2, NSD1, NSD2, NSD3, NSDHL, NSFL1C, NSL1, NSMAF, NSMCE1, NSMCE1-DT, NSMCE2, NSMCE3, NSMCE4A, NSMF, NSRP1, NSUN2, NSUN3,
NSUN4, NSUN5, NSUN6, NT5C, NT5C1A, NT5C2, NT5C3A, NT5C3AP1, NT5C3B, NT5DC3, NT5DC4, NT5E, NTAN1, NTF3, NTHL1, NTM, NTMT1, NTN4, NTNG2, NTPCR, NTRAS, NTRK1, NTRK3, NUAK2, NUB1,
NUBP2, NUBPL, NUCB1, NUCB2, NUCKS1, NUCLEOLIN, NUDCD1, NUDCD2, NUDCD3, NUDT1, NUDT13, NUDT14, NUDT15, NUDT16-DT, NUDT16L1, NUDT16L2P, NUDT17, NUDT18, NUDT19, NUDT2, NUDT21, NUDT22, NUDT3, NUDT4, NUDT6,
NUDT7, NUDT8, NUDT9, NUF2, NUFIP1, NUFIP2, NUGGC, NUMA1, NUMBL, NUP107, NUP133, NUP153, NUP155, NUP160, NUP188, NUP205, NUP210, NUP214, NUP35, NUP37, NUP42, NUP43, NUP50, NUP50-DT, NUP54,
NUP58, NUP62, NUP85, NUP88, NUP93-DT, NUPR1, NUS1, NUSAP1, NUTF2, NUTM1, NUTM2A-AS1, NUTM2B-AS1, NVL, NXF1, NXN, NXNL2, NXPH3, NXT1, NXT2, NYAP1, OAF, OARD1, OAS1, OAS2, OASL,
OASL2P, OAT, OAZ1, OAZ2, OAZ3, OBI1, OBI1-AS1, OBSCN-AS1, OBSL1, OCEL1, OCIAD1, OCIAD2, OCLN, OCRL, ODAD3, ODAD4, ODAPH, ODC1, ODF2, ODF2-AS1, ODR4, OFD1, OFD1P17, OGA, OGDH,
OGDHL, OGFOD1, OGFOD2, OGFOD3, OGFR, OGFR-AS1, OGFRL1, OGG1, OGN, OGT, OIP5, OIP5-AS1, OIT3, OLA1, OLA1P2, OLFM1, OLFM2, OLFML2B, OLFML3, OLMALINC, OMA1, ONECUT1, OOSP1P1, OPA1, OPA3,
OPCML, OPLAH, OPN3, OPRD1, OPRL1, OPTN, OR10A4, OR10AF1P, OR10J4, OR10J6P, OR10K2, OR10Z1, OR13C7, OR14A16, OR1F2P, OR1L3, OR2G2, OR2Q1P, OR2W1-AS1, OR4C10P, OR4C16, OR4F13P, OR4K5, OR52B5P, OR56B1,
OR6D1P, OR6F1, OR6P1, OR7E14P, OR7E55P, OR8A2P, OR8J3, OR8K2P, OR9G2P, ORAI1, ORC1, ORC3, ORC4, ORC5, ORM1, ORMDL1, ORMDL3, OS9, OSBP2, OSBPL10, OSBPL11, OSBPL1A, OSBPL3, OSBPL5, OSBPL7,
OSBPL9, OSCAR, OSER1, OSER1-DT, OSGEP, OSGEPL1, OSGEPL1-AS1, OSGIN1, OSGIN2, OSM, OSMR, OSR2, OST4, OSTC, OSTM1, OTOP2, OTUB1, OTUB2, OTUD3, OTUD4, OTUD5, OTUD6B, OTUD6B-AS1, OTUD7B, OTULINL,
OVCA2, OVCH1, OVOL1, OVOL1-AS1, OVOL2, OXA1L, OXA1L-DT, OXCT1, OXCT2P1, OXLD1, OXNAD1, OXR1, OXSM, OXSR1, OXTR, P2RX1, P2RX5, P2RY11, P2RY13, P2RY2, P2RY6, P2RY8, P3H1, P3H2, P3H2-AS1,
P4HA1, P4HA2, P4HA3, P4HB, P4HTM, PA2G4, PAAF1, PABIR1, PABIR2, PABIR3, PABPC1, PABPC4, PABPN1, PACC1, PACRG, PACRG-AS2, PACRGL, PACS1, PACS2, PACSIN2, PACSIN3, PADI1, PADI2, PADI4, PAEP,
PAF1, PAFAH1B3, PAFAH2, PAG1, PAIP1, PAIP2, PAIP2B, PAK1, PAK1IP1, PAK2, PAK4, PALB2, PALLD, PALM, PALM2, PALM2AKAP2, PALMD, PAM, PAN2, PAN3, PANK1, PANK1-AS1, PANK2, PANK3, PANK3P1,
PANK4, PANO1, PANX1, PANX3, PAOX, PAPLN, PAPOLA, PAPOLG, PAPSS1, PAQR4, PAQR5, PARAIL, PARD3, PARD3B, PARD6A, PARD6G-AS1, PARG, PARGP1, PARK7, PARL, PARN, PARP1, PARP10, PARP12, PARP14,
PARP15, PARP2, PARP3, PARP4P3, PARP6, PARP8, PARP9, PARPBP, PARS2, PARVB, PARVG, PASK, PATJ, PATL1-DT, PATL2, PATZ1, PAX8-AS1, PAXBP1, PAXIP1, PBK, PBRM1, PBX1, PBX2, PBX3, PC,
PCAT19, PCAT7, PCBD2, PCBP1, PCBP1-AS1, PCBP2, PCBP2-OT1, PCBP3, PCBP4, PCCA, PCCB, PCDH1, PCDH9, PCDHAC1, PCDHB9, PCDHGA8, PCDHGC3, PCED1A, PCED1B, PCED1B-AS1, PCED1CP, PCF11, PCGF1, PCGF2, PCGF3,
PCGF3-AS1, PCGF5, PCGF6, PCID2, PCIF1, PCLAF, PCLO, PCM1, PCMTD1, PCMTD2, PCNA, PCNP, PCNT, PCNX1, PCNX2, PCNX3, PCNX4, PCNX4-DT, PCOLCE, PCOLCE-AS1, PCSK4, PCSK6, PCSK7, PCTP, PCYT1A,
PCYT2, PDAP1, PDCD10, PDCD11, PDCD1LG2, PDCD2, PDCD2L, PDCD4, PDCD5, PDCD6, PDCD6IP, PDCD6IPP2, PDCD7, PDCL, PDCL3, PDCL3P6, PDE11A, PDE1B, PDE2A, PDE2A-AS1, PDE4A, PDE4C, PDE4D, PDE4D-AS1, PDE4DIPP6,
PDE5A, PDE6D, PDE7A, PDE7B, PDE8A, PDE9A, PDF, PDGFC, PDGFD, PDGFRB, PDHB, PDIA2, PDIA4, PDIA5, PDIA6, PDIK1L, PDK1, PDK2, PDK4, PDLIM1, PDLIM2, PDLIM4, PDLIM7, PDP1, PDP2,
PDPK1, PDPN, PDRG1, PDS5A, PDS5B, PDSS1, PDSS2, PDXDC1, PDXDC2P, PDXDC2P-NPIPB14P, PDXK, PDXP, PDXP-DT, PDZD2, PDZD7, PDZD8, PDZD9, PDZK1, PDZK1IP1, PDZK1P1, PDZPH1P, PDZRN3, PEA15, PEA15-AS1, PEAK1,
PEAK3, PEAR1, PEBP4, PECAM1, PECR, PEF1, PELATON, PELI1, PELI2, PELI3, PELO, PELO-AS1, PEMT, PER1, PER2, PER3, PES1, PET100, PET117, PEX1, PEX10, PEX11B, PEX11G, PEX12, PEX13,
PEX14, PEX16, PEX19, PEX2, PEX26, PEX3, PEX39, PEX5, PEX6, PEX7, PFAS, PFDN1, PFDN4, PFDN5, PFDN6, PFKFB2, PFKFB3, PFKFB3-AS1, PFKFB4, PFKL, PFKM, PFN1, PFN2, PFN4, PGAM2,
PGAM5, PGAP1, PGAP3, PGAP4, PGBD1, PGBD2, PGBD4, PGBD5, PGD, PGF, PGGHG, PGGT1B, PGK1, PGLS, PGLS-DT, PGM2, PGM2L1, PGM3, PGM5P2, PGM5P3-AS1, PGP, PGPEP1L, PGRMC2, PGS1, PHACTR1,
PHACTR2, PHACTR3, PHACTR4, PHAF1, PHAX, PHB1, PHB2, PHC1, PHC2, PHC3, PHETA1, PHF1, PHF10, PHF11, PHF12, PHF13, PHF14, PHF19, PHF2, PHF20, PHF20L1, PHF23, PHF24, PHF3, PHF5A,
PHF7, PHF8, PHIP, PHKA2, PHKB, PHKG1, PHKG2, PHLDA1, PHLDA2, PHLDA3, PHLDB1, PHLDB2, PHLDB3, PHLPP1, PHLPP2, PHOSPHO1, PHOSPHO2, PHPT1, PHRF1, PHTF1, PHTF2, PHYH, PHYHIP, PI4K2A, PI4KA,
PI4KB, PIAS2, PIAS3, PIBF1, PICALM, PIDD1, PIERCE1, PIERCE2, PIEZO1, PIEZO2, PIF1, PIGB, PIGBOS1, PIGC, PIGF, PIGG, PIGK, PIGL, PIGM, PIGN, PIGO, PIGO-AS1, PIGQ, PIGS, PIGT,
PIGU, PIGUP1, PIGV, PIGW, PIGZ, PIH1D1, PIH1D2, PIK3AP1, PIK3C2B, PIK3C3, PIK3CA, PIK3CA-DT, PIK3CD, PIK3CD-AS1, PIK3IP1, PIK3R1, PIK3R2, PIK3R3, PIKFYVE, PILRA, PIM1, PIM2, PIM3, PIMREG, PIN1,
PIN1-DT, PIN1P1, PINK1, PINX1, PIP4K2B, PIP4K2C, PIP4P1, PIP4P2, PIP5K1A, PIP5K1B, PIP5K1C, PIP5KL1, PIPOX, PIR, PIRAT1, PISD, PITHD1, PITPNA, PITPNA-AS1, PITPNB, PITPNM1, PITPNM2, PITRM1, PITX1, PITX1-AS1,
PITX2, PITX3, PIWIL2, PIWIL4, PIWIL4-AS1, PJA1, PJA2, PJVK, PKD1, PKD1L1, PKD1L2, PKD2, PKD2L2, PKHD1, PKHD1L1, PKIB, PKIG, PKM, PKMYT1, PKN1, PKN2, PKN3, PKNOX1, PKNOX2, PKNOX2-DT,
PKP2, PKP3, PKP4, PKP4-AS1, PLA2G12A, PLA2G12B, PLA2G15, PLA2G4C, PLA2G4D, PLA2G4E-AS1, PLA2G6, PLA2R1, PLAA, PLAAT3, PLAC8, PLAC9, PLAG1, PLAGL2, PLAT, PLAU, PLAUR, PLCB2, PLCB3, PLCD1, PLCD3,
PLCD4, PLCE1-AS1, PLCG1, PLCH2, PLCXD1, PLCXD2, PLD1, PLD2, PLD3, PLD6, PLEC, PLEK, PLEK2, PLEKHA2, PLEKHA3, PLEKHA5, PLEKHA6, PLEKHA7, PLEKHA8, PLEKHA8P1, PLEKHB1, PLEKHB2, PLEKHF2, PLEKHG1, PLEKHG2,
PLEKHG3, PLEKHG4, PLEKHG4B, PLEKHG5, PLEKHH1, PLEKHH3, PLEKHJ1, PLEKHM1, PLEKHM3, PLEKHN1, PLEKHO1, PLEKHO2, PLGRKT, PLIN2, PLIN3, PLK1, PLK2, PLK3, PLK4, PLOD2, PLOD3, PLP1, PLPBP, PLPP1, PLPP4,
PLPP5, PLPP6, PLPPR4, PLPPR5-AS1, PLRG1, PLS1, PLS3, PLS3-AS1, PLSCR1, PLSCR3, PLXDC1, PLXDC2, PLXNA2, PLXNA4, PLXNB1, PLXNB2, PLXNB3, PLXND1, PM20D2, PMAIP1, PMEL, PMEPA1, PMF1, PMF1-BGLAP, PMFBP1,
PML, PMM1, PMPCA, PMPCB, PMS1, PMS2, PMS2CL, PMS2P3, PMS2P4, PNISR, PNKD, PNKP, PNMA1, PNMA8C, PNMT, PNN, PNO1, PNOC, PNP, PNPLA1, PNPLA2, PNPLA6, PNPLA7, PNPLA8, PNPO,
PNPT1, PNRC1, PNRC1-DT, PNRC2, POC1A, POC5, POFUT1, POFUT2, POFUT3, POFUT4, POGK, POGLUT1, POGLUT3, POGZ, POLA1, POLA2, POLB, POLD1, POLD2, POLD3, POLD4, POLDIP2, POLDIP3, POLE, POLE3,
POLE4, POLE4P1, POLG, POLG-DT, POLG2, POLH, POLI, POLK, POLL, POLM, POLN, POLQ, POLR1A, POLR1B, POLR1C, POLR1E, POLR1F, POLR1G, POLR1H, POLR1HASP, POLR2B, POLR2C, POLR2E, POLR2F-AS1, POLR2G,
POLR2H, POLR2I, POLR2J, POLR2J3-UPK3BL2, POLR2J4, POLR2K, POLR2M, POLR3A, POLR3B, POLR3C, POLR3D, POLR3E, POLR3G, POLR3GL, POLR3H, POLR3K, POLRMT, POM121, POM121C, POM121L2, POMGNT1, POMK, POMP, POMT1, POMT2,
PON2, PON3, POP1, POP4, POP7, POPDC1, POPDC1-AS1, POPDC2, POR, POT1, POU2AF1, POU2AF3, POU2F1, POU2F2, POU2F3, POU5F1B, PPA1, PPA2, PPARD, PPARG, PPARGC1A, PPARGC1B, PPCDC, PPCS, PPEF1,
PPFIA2, PPFIA3, PPFIA4, PPFIBP1, PPFIBP2, PPHLN1, PPIA, PPIAP26, PPIAP51, PPIAP68, PPIAP86, PPIB, PPID, PPIE, PPIEL, PPIF, PPIG, PPIH, PPIL2, PPIL3, PPIL4, PPIL6, PPIP5K2, PPM1B, PPM1F,
PPM1G, PPM1H, PPM1J, PPM1M, PPM1N, PPME1, PPOX, PPP1CB, PPP1CC, PPP1R10, PPP1R11, PPP1R12A, PPP1R12A-AS1, PPP1R12B, PPP1R12C, PPP1R13B, PPP1R13L, PPP1R14B, PPP1R14B-AS1, PPP1R15A, PPP1R15B, PPP1R16A, PPP1R16B, PPP1R18, PPP1R1B,
PPP1R1C, PPP1R2, PPP1R21, PPP1R27, PPP1R35, PPP1R35-AS1, PPP1R36, PPP1R37, PPP1R3B, PPP1R3C, PPP1R3D, PPP1R3F, PPP1R42, PPP1R7, PPP1R8, PPP1R9A, PPP1R9A-AS1, PPP1R9B, PPP2CA, PPP2CB, PPP2R1B, PPP2R2A, PPP2R2C, PPP2R2D, PPP2R3B,
PPP2R3C, PPP2R5A, PPP2R5B, PPP2R5C, PPP2R5D, PPP2R5E, PPP3CA, PPP3CA-DT, PPP3CB, PPP3CB-AS1, PPP3CC, PPP3R1, PPP4C, PPP4R1, PPP4R3A, PPP4R3B, PPP4R3B-DT, PPP4R4, PPP5C, PPP5D1P, PPP6C, PPP6R1, PPP6R2, PPP6R3, PPRC1,
PPT1, PPT2, PPT2-EGFL8, PPTC7, PPWD1, PQBP1, PRADC1, PRAF2, PRAG1, PRAME, PRAME-AS, PRANCR, PRC1, PRCC, PRCP, PRDM1, PRDM10, PRDM10-DT, PRDM15, PRDM2, PRDM4, PRDM5, PRDM6, PRDM8, PRDX1,
PRDX2, PRDX3, PRDX5, PRDX6, PREB, PRECSIT, PRELID2, PRELID3A, PREPL, PRH1, PRH1-PRR4, PRICKLE2, PRICKLE4, PRIM1, PRIM2, PRIMA1, PRIMPOL, PRKAA2, PRKAB1, PRKAB1-AS1, PRKAB2, PRKACA, PRKACB, PRKAG1, PRKAG2,
PRKAG2-AS2, PRKAR1A, PRKAR1B-AS1, PRKAR1B-AS2, PRKAR2A, PRKAR2A-AS1, PRKAR2B, PRKCE, PRKCH, PRKCI, PRKCQ, PRKCQ-AS1, PRKCSH, PRKCZ, PRKD2, PRKD3, PRKD3-DT, PRKDC, PRKG1, PRKG1-AS1, PRKG2, PRKN, PRKRA, PRKRIP1, PRKY,
PRLR, PRMT1, PRMT2, PRMT2IP, PRMT3, PRMT5, PRMT5-DT, PRMT7, PRMT9, PRNP, PRO1804, PRODH2, PROM2, PRORP, PRORSD1P, PROS1, PROSER1, PROSER3, PROX1-AS1, PRP4K, PRPF18, PRPF19, PRPF3, PRPF31, PRPF38A,
PRPF38AP2, PRPF38B, PRPF39-DT, PRPF4, PRPF40A, PRPF40B, PRPF6, PRPF8, PRPS1, PRPSAP1, PRPSAP2, PRR11, PRR12, PRR13, PRR14, PRR14L, PRR23E, PRR3, PRR4, PRR5, PRR5-ARHGAP8, PRR5L, PRR7, PRRC1, PRRC2A,
PRRC2C, PRRG2, PRRG4, PRRT1, PRRT2, PRRT3, PRRT3-AS1, PRRX1, PRSS1, PRSS12, PRSS16, PRSS22, PRSS23, PRSS27, PRSS33, PRSS36, PRSS51, PRTG, PRTN3, PRUNE1, PRUNE2, PRXL2A, PRXL2B, PSAP, PSCA,
PSD, PSD2-AS1, PSD3, PSD4, PSEN1, PSG11, PSG6, PSIP1, PSMA1, PSMA2P3, PSMA3-AS1, PSMA4, PSMA5, PSMA6, PSMA7, PSMB1, PSMB10, PSMB3, PSMB4, PSMB5, PSMB6, PSMB7, PSMB8, PSMB8-AS1, PSMB9,
PSMC1, PSMC1P11, PSMC2, PSMC3, PSMC3IP, PSMC4, PSMC5, PSMC6, PSMD1, PSMD10, PSMD11, PSMD12, PSMD13, PSMD14, PSMD14-DT, PSMD2, PSMD3, PSMD4, PSMD5, PSMD6, PSMD7, PSMD7-DT, PSMD8, PSMD9, PSME1,
PSME3, PSMF1, PSMG1, PSMG2, PSMG3, PSMG3-AS1, PSMG4, PSORS1C1, PSPH, PSRC1, PSTK, PSTPIP1, PSTPIP2, PTAR1, PTBP1, PTBP3, PTCD1, PTCD2, PTCD3, PTCH1, PTDSS1, PTDSS2, PTEN, PTENP1, PTENP1-AS,
PTER, PTGER1, PTGER4, PTGES2, PTGES2-DT, PTGES3, PTGES3L, PTGES3L-AARSD1, PTGFR, PTGR1, PTGR2, PTGR3, PTGS1, PTGS2, PTH1R, PTHLH, PTK2, PTK2B, PTK6, PTK7, PTMA, PTOV1-AS1, PTP4A1, PTP4A2, PTP4A3,
PTPA, PTPDC1, PTPMT1, PTPN1, PTPN12, PTPN13, PTPN14, PTPN18, PTPN2, PTPN21, PTPN22, PTPN23, PTPN23-DT, PTPN4, PTPN6, PTPN7, PTPN9, PTPRA, PTPRB, PTPRC, PTPRE, PTPRF, PTPRG, PTPRG-AS1, PTPRH,
PTPRM, PTPRO, PTPRS, PTPRU, PTRH1, PTRH2, PTRHD1, PTS, PTTG1, PTTG1IP, PTX3, PUF60, PUM1, PUM2, PUM3, PURA, PURB, PUS1, PUS10, PUS3, PUS7L, PUSL1, PVT1, PWP1, PWWP2A,
PWWP3A, PXDNL, PXK, PXMP2, PXMP4, PXN-AS1, PXT1, PXYLP1, PYCARD, PYCARD-AS1, PYCR1, PYCR2, PYCR3, PYGB, PYGL, PYGO2, PYM1, PYROXD1, PYROXD2, PYURF, QARS1, QDPR, QKI, QNG1, QRFPR,
QRICH1, QRSL1, QRSL1P1, QSER1, QSOX1, QTGAL, QTMAN, QTRT1, QTRT2, R3HCC1, R3HCC1L, R3HDM1, R3HDM2, R3HDM2-DT, R3HDM4, RAB10, RAB11A, RAB11B, RAB11B-AS1, RAB11FIP1, RAB11FIP2, RAB11FIP3, RAB12, RAB13, RAB14,
RAB17, RAB17-DT, RAB18, RAB1A, RAB1B, RAB20, RAB21, RAB22A, RAB23, RAB26, RAB27A, RAB28, RAB29, RAB2A, RAB2B, RAB30, RAB30-DT, RAB31, RAB32, RAB33B, RAB33B-AS1, RAB34, RAB37, RAB39A, RAB3C,
RAB3D, RAB3GAP2, RAB3IL1, RAB40B, RAB40C, RAB43, RAB44, RAB4A, RAB4A-AS1, RAB4B, RAB5A, RAB5B, RAB5C, RAB5IF, RAB6A, RAB7A, RAB7B, RAB8A, RABAC1, RABEP2, RABEPK, RABGAP1, RABGAP1L, RABGAP1L-DT, RABGEF1,
RABGGTA, RABGGTB, RABL3, RAC1, RAC1P7, RAC2, RAC3, RACGAP1, RACK1, RAD1, RAD17, RAD18, RAD21, RAD21L1, RAD23A, RAD23B, RAD50, RAD51, RAD51-AS1, RAD51AP1, RAD51B, RAD51C, RAD52, RAD54B, RAD54L,
RAD9A, RAD9B, RADIL, RAE1, RAET1E-AS1, RAET1K, RAET1L, RAF1, RAG1, RAI1, RAI14, RALA, RALB, RALBP1, RALBP1P1, RALGAPA1, RALGAPA1P1, RALGAPA2, RALGAPB, RALGDS, RALGPS1, RALGPS2, RALY, RALYL, RAMAC,
RAMP1, RAN, RANBP1, RANBP10, RANBP17, RANBP2, RANBP3, RANBP3-DT, RANBP6, RANBP9, RANGAP1, RANGRF, RAP1GAP2, RAP1GAP2-AS1, RAP2A, RAP2B, RAP2C, RAP2C-AS1, RAPGEF1, RAPGEF2, RAPGEF3, RAPGEF6, RAPGEFL1, RARA, RARB,
RARG, RARRES2P9, RARS1, RARS2, RASA1, RASA2, RASAL1, RASAL2, RASAL2-AS1, RASD1, RASGEF1B, RASGEF1C, RASGRF1, RASGRF2, RASGRP1, RASGRP2, RASGRP3, RASGRP4, RASIP1, RASL11A, RASL11B, RASSF1, RASSF1-AS1, RASSF2, RASSF3,
RASSF3-AS1, RASSF4, RASSF5, RASSF6, RASSF7, RASSF8, RASSF8-AS1, RAVER1, RAVER2, RB1, RB1-DT, RB1CC1, RBAK, RBAK-RBAKDN, RBBP4, RBBP5, RBBP7, RBBP8, RBBP8NL, RBBP9, RBCK1, RBFOX1, RBFOX3, RBIS, RBKS,
RBL1, RBL2, RBM12B, RBM12B-DT, RBM14, RBM14-RBM4, RBM15, RBM15-AS1, RBM15B, RBM17, RBM18, RBM19, RBM20, RBM22, RBM23, RBM25, RBM26, RBM26-AS1, RBM27, RBM27-POU4F3, RBM28, RBM3, RBM33, RBM33-DT, RBM34,
RBM39, RBM4, RBM42, RBM43, RBM45, RBM47, RBM48, RBM4B, RBM5, RBM6, RBM7, RBM8A, RBMS1, RBMS3, RBMS3-AS3, RBMX, RBMXL1, RBP7, RBPJ, RBPMS, RBPMS2, RBSN, RBX1, RC3H1, RC3H2,
RCAN1, RCAN2, RCAN2-DT, RCAN3, RCBTB2, RCC1, RCC1L, RCC2, RCC2-AS1, RCCD1, RCE1, RCHY1, RCL1, RCN1, RCN3, RCOR1, RCOR3, RD3, RDH10, RDH10-AS1, RDH13, RDH14, RDH5, RDH8, RDM1,
REC8, RECQL4, REELD1, REEP4, REEP5, REEP6, REG4, RELA, RELCH, RELL1, RELT, REN, REPIN1, REPS1, RER1, RERE, RESF1, RETREG1, RETREG2, RETSAT, REV1, REV3L, REX1BD, REXO1, REXO2,
REXO4, REXO5, RFC1, RFC2, RFC3, RFC4, RFC5, RFESD, RFFL, RFK, RFKP3, RFT1, RFX1, RFX2, RFX2-AS1, RFX3, RFX4, RFX5, RFX5-AS1, RFX7, RFXANK, RGCC, RGL1, RGL2, RGL3,
RGMB, RGMB-AS1, RGP1, RGPD8, RGR, RGS1, RGS10, RGS12, RGS14, RGS16, RGS18, RGS19, RGS2, RGS20, RGS3, RGS5, RGS6, RGS9, RHAG, RHBDD1, RHBDD3, RHBDF1, RHBDF2, RHBDL3, RHCE,
RHEB, RHEX, RHOA, RHOB, RHOBTB2, RHOBTB2-AS1, RHOBTB3, RHOC, RHOF, RHOG, RHOH, RHOJ, RHOQ, RHOT2, RHOU, RHPN2, RIBC1, RIBC2, RIC1, RIC8A, RIC8B, RICTOR, RIDA, RIF1, RIGI,
RILP, RILPL2, RIMKLA, RIMOC1, RIMS2, RIMS3, RIN1, RIN2, RIN3, RING1, RINL, RINT1, RIOK1, RIOK2, RIOK3, RIOX1, RIPK1, RIPK2, RIPK3, RIPK4, RIPOR1, RIPOR2, RIT1, RLBP1, RLF,
RLIMP2, RMC1, RMDN1, RMDN3, RMI1, RMI2, RMND1, RMND5B, RMP24, RMP64, RMRP, RN7SK, RN7SKP11, RN7SKP114, RN7SKP116, RN7SKP127, RN7SKP175, RN7SKP190, RN7SKP192, RN7SKP226, RN7SKP24, RN7SKP258, RN7SKP276, RN7SKP46, RN7SKP64,
RN7SKP9, RN7SL105P, RN7SL111P, RN7SL125P, RN7SL160P, RN7SL165P, RN7SL168P, RN7SL181P, RN7SL2, RN7SL201P, RN7SL218P, RN7SL230P, RN7SL244P, RN7SL251P, RN7SL255P, RN7SL273P, RN7SL3, RN7SL30P, RN7SL326P, RN7SL33P, RN7SL344P, RN7SL346P, RN7SL359P, RN7SL36P, RN7SL38P,
RN7SL444P, RN7SL473P, RN7SL521P, RN7SL553P, RN7SL555P, RN7SL569P, RN7SL592P, RN7SL621P, RN7SL623P, RN7SL653P, RN7SL657P, RN7SL688P, RN7SL692P, RN7SL732P, RN7SL736P, RN7SL751P, RN7SL774P, RN7SL823P, RN7SL82P, RN7SL832P, RNA5S12, RNA5S13, RNA5S17, RNA5SP143, RNA5SP146,
RNA5SP152, RNA5SP155, RNA5SP158, RNA5SP19, RNA5SP193, RNA5SP194, RNA5SP200, RNA5SP208, RNA5SP21, RNA5SP211, RNA5SP22, RNA5SP223, RNA5SP234, RNA5SP236, RNA5SP242, RNA5SP243, RNA5SP245, RNA5SP257, RNA5SP272, RNA5SP283, RNA5SP332, RNA5SP38, RNA5SP388, RNA5SP390, RNA5SP41,
RNA5SP410, RNA5SP411, RNA5SP412, RNA5SP416, RNA5SP417, RNA5SP419, RNA5SP420, RNA5SP421, RNA5SP45, RNA5SP478, RNA5SP479, RNA5SP518, RNA5SP519, RNA5SP53, RNA5SP60, RNA5SP82, RNA5SP88, RNA5SP89, RNA5SP95, RNASE11, RNASE4, RNASEH1, RNASEH1-DT, RNASEH2A, RNASEH2B,
RNASEH2C, RNASEK, RNASEK-C17orf49, RNASET2, RND1, RND2, RND3, RNF10, RNF103, RNF103-CHMP3, RNF11, RNF111, RNF113A, RNF114, RNF115, RNF121, RNF122, RNF123, RNF126, RNF13, RNF130, RNF135, RNF138, RNF139, RNF139-DT,
RNF14, RNF141, RNF144B, RNF145, RNF149, RNF150, RNF151, RNF152, RNF157, RNF157-AS1, RNF166, RNF167, RNF168, RNF170, RNF181, RNF185, RNF186, RNF187, RNF19A, RNF19B, RNF2, RNF20, RNF207, RNF212, RNF213,
RNF213-AS1, RNF214, RNF216, RNF216P1, RNF217, RNF220, RNF222, RNF24, RNF31, RNF34, RNF38, RNF4, RNF41, RNF43, RNF44, RNF5, RNF6, RNF7, RNFT1, RNFT1-DT, RNFT2, RNGTT, RNH1, RNLS, RNMT,
RNPC3, RNPC3-DT, RNPEP, RNPEPL1, RNPS1, RNU1-1, RNU1-105P, RNU1-19P, RNU1-31P, RNU1-47P, RNU1-75P, RNU11, RNU12, RNU2-17P, RNU2-2, RNU2-37P, RNU2-49P, RNU2-51P, RNU2-63P, RNU2-65P, RNU2-6P, RNU2-8P, RNU4-38P, RNU4-50P, RNU4-69P,
RNU4-77P, RNU4-82P, RNU4ATAC12P, RNU5A-1, RNU5A-2P, RNU5B-4P, RNU5D-1, RNU5E-4P, RNU5E-6P, RNU5F-1, RNU5F-7P, RNU6-1, RNU6-1013P, RNU6-1031P, RNU6-1043P, RNU6-104P, RNU6-1073P, RNU6-1084P, RNU6-1110P, RNU6-1150P, RNU6-1177P, RNU6-11P, RNU6-1236P, RNU6-1262P, RNU6-1276P,
RNU6-1291P, RNU6-1303P, RNU6-1316P, RNU6-1318P, RNU6-141P, RNU6-148P, RNU6-150P, RNU6-163P, RNU6-171P, RNU6-194P, RNU6-2, RNU6-260P, RNU6-263P, RNU6-268P, RNU6-283P, RNU6-295P, RNU6-313P, RNU6-316P, RNU6-322P, RNU6-411P, RNU6-420P, RNU6-433P, RNU6-450P, RNU6-457P, RNU6-466P,
RNU6-513P, RNU6-535P, RNU6-546P, RNU6-559P, RNU6-564P, RNU6-570P, RNU6-573P, RNU6-583P, RNU6-5P, RNU6-643P, RNU6-644P, RNU6-653P, RNU6-678P, RNU6-682P, RNU6-720P, RNU6-724P, RNU6-754P, RNU6-797P, RNU6-8, RNU6-826P, RNU6-845P, RNU6-84P, RNU6-863P, RNU6-9, RNU6-902P,
RNU6-918P, RNU6-919P, RNU6-927P, RNU6-92P, RNU6-947P, RNU6-951P, RNU6-952P, RNU6-968P, RNU6-999P, RNU6ATAC, RNU6ATAC32P, RNU6ATAC40P, RNU7-1, RNU7-11P, RNU7-120P, RNU7-194P, RNU7-196P, RNU7-27P, RNU7-61P, RNU7-70P, RNU7-82P, RNU7-95P, RNVU1-14, RNVU1-15, RNVU1-19,
RNVU1-2, RNVU1-21, RNVU1-23, RNVU1-27, RNVU1-3, RNVU1-31, RNVU1-4, RNVU1-6, RNY1P5, RNY1P7, RNY1P9, RNY3P11, RNY3P15, RNY4, RNY4P29, RNY4P37, RO60, ROBO3, ROBO4, ROCK1, ROCK1P1, ROCK2, ROGDI, ROM1, ROR1,
ROR2, RORA, RORA-AS1, ROS1, RP2, RP9, RP9P, RPA2, RPA3, RPAIN, RPAP2, RPAP3, RPE, RPF1, RPF2, RPGRIP1, RPGRIP1L, RPH3AL, RPH3AL-AS1, RPIA, RPL10, RPL10A, RPL10AP4, RPL10P15, RPL10P7,
RPL11, RPL12, RPL13, RPL13A, RPL13AP2, RPL13AP22, RPL13AP3, RPL13P2, RPL13P5, RPL14, RPL15, RPL15P11, RPL15P17, RPL17, RPL17-C18orf32, RPL17P17, RPL17P2, RPL17P20, RPL17P23, RPL17P29, RPL17P33, RPL17P41, RPL17P47, RPL18, RPL18A,
RPL18AP12, RPL18P2, RPL19, RPL21, RPL21P116, RPL21P20, RPL21P72, RPL21P97, RPL22, RPL22L1, RPL22P19, RPL23, RPL23A, RPL23AP16, RPL23AP6, RPL23AP79, RPL23AP8, RPL24, RPL24P3, RPL26, RPL26L1, RPL26L1-AS1, RPL26P12, RPL26P13, RPL26P34,
RPL27, RPL27A, RPL27AP2, RPL27P5, RPL28, RPL29, RPL3, RPL30P12, RPL30P6, RPL31, RPL31P36, RPL31P4, RPL31P43, RPL31P46, RPL32, RPL32P27, RPL32P3, RPL34, RPL34-DT, RPL34P1, RPL34P20, RPL34P21, RPL34P22, RPL34P5, RPL34P6,
RPL35A, RPL35AP3, RPL35P10, RPL35P9, RPL36, RPL36A, RPL36A-HNRNPH2, RPL36AP35, RPL36AP47, RPL36P11, RPL37, RPL37A, RPL37A-DT, RPL37P20, RPL38, RPL39L, RPL3P1, RPL3P9, RPL4, RPL41, RPL5, RPL6, RPL7, RPL7A, RPL7AP17,
RPL7AP60, RPL7L1, RPL7P12, RPL7P18, RPL7P47, RPL7P50, RPL8, RPL9, RPLP0, RPLP0P10, RPLP1, RPLP2, RPLP2P4, RPN1, RPN2, RPP14, RPP21, RPP25L, RPP38, RPP40, RPPH1, RPRD1B, RPRD2, RPS10, RPS10-NUDT3,
RPS11, RPS11P4, RPS12, RPS13, RPS13P6, RPS13P8, RPS14, RPS14P1, RPS15, RPS15A, RPS15AP1, RPS15AP11, RPS15AP16, RPS15AP29, RPS15P9, RPS16, RPS17, RPS17P12, RPS18, RPS18P11, RPS19, RPS19BP1, RPS2, RPS20, RPS20P9,
RPS21, RPS21-DT, RPS23, RPS23P5, RPS24, RPS24P12, RPS25, RPS26, RPS26P21, RPS27, RPS27A, RPS27AP4, RPS27L, RPS28, RPS29, RPS2P29, RPS3, RPS3A, RPS3AP12, RPS3AP18, RPS3AP22, RPS3AP7, RPS4X, RPS4XP16, RPS4Y1,
RPS5, RPS6, RPS6KA1, RPS6KA2, RPS6KA4, RPS6KA5, RPS6KB1, RPS6KB2, RPS6KC1, RPS6KL1, RPS6P17, RPS6P19, RPS6P25, RPS7, RPS7P1, RPS7P4, RPS8, RPS9, RPSA, RPSAP31, RPSAP40, RPSAP47, RPSAP58, RPTOR, RPUSD2,
RPUSD3, RPUSD4, RRAD, RRAGA, RRAGB, RRAGC, RRAGC-DT, RRAGD, RRAS, RRAS2, RRBP1, RREB1, RRM1, RRN3, RRN3P1, RRP1, RRP12, RRP15, RRP1B, RRP36, RRP7BP, RRP8, RRP9, RRS1, RRS1-DT,
RSAD1, RSAD2, RSBN1, RSBN1L, RSF1, RSL1D1, RSL24D1, RSPH1, RSPH1-DT, RSPH14, RSPH3, RSPH6A, RSPO1, RSPO2, RSPO3, RSRC1, RSRC2, RSRP1, RSU1, RTBDN-AS1, RTCA, RTCB, RTEL1, RTEL1-TNFRSF6B, RTF2,
RTKN, RTL10, RTL5, RTL8A, RTL9, RTN2, RTN3, RTN4, RTN4IP1, RTRAF, RTTN, RUBCN, RUBCNL, RUFY1, RUFY2, RUFY4, RUMY1, RUMY2, RUNDC1, RUNDC3B, RUNX1T1, RUNX2, RUNX3, RUSC1, RUSC1-AS1,
RUSC2, RUSF1, RUSF1-DT, RUVBL1, RUVBL1-AS1, RUVBL2, RWDD1, RWDD2B, RWDD3, RWDD3-DT, RWDD4, RXFP3, RXFP4, RXRB, RXYLT1, RYK, RYR2, RYR3, S100A1, S100A10, S100A11, S100A12, S100A13, S100A14, S100A16,
S100A2, S100A4, S100A6, S100A7, S100A9, S100P, S100PBP, S1PR1, SAAL1, SACK1A-AS1, SACK1B, SACK1D, SACK1E, SACK1G, SACM1L, SAE1, SAFB, SAFB2, SAILR, SALL3, SALL4P5, SAMD10, SAMD11, SAMD13, SAMD3,
SAMD4A, SAMD4B, SAMD8, SAMD9L, SAMHD1, SAMTOR, SAP130, SAP18, SAP18P1, SAP30, SAP30-DT, SAPCD2, SAPCD2P4, SAR1A, SAR1B, SARAF, SARDH, SARM1, SARS1, SARS2, SART1, SART3, SASH1, SASS6, SAT1,
SAT1-DT, SATB1, SATB2, SAXO1, SAXO2, SAXO5, SAXO6, SBDS, SBDSP1, SBF2-AS1, SBNO1, SBNO2, SBSN, SCAANT1, SCAF1, SCAF11, SCAF4, SCAF8, SCAI, SCAMP1, SCAMP1-AS1, SCAMP3, SCAMP4, SCAMP5, SCAND1,
SCAND3, SCAND3-AS1, SCAP, SCAPER, SCARB1, SCARB2, SCARF1, SCARNA12, SCARNA16, SCARNA17, SCARNA2, SCAT1, SCAT2, SCAT8, SCD5, SCFD1, SCFD2, SCG2, SCG3, SCG5, SCGB1D2, SCGB3A1, SCIMP, SCIN, SCIRT,
SCLT1, SCLY, SCMH1, SCMH1-DT, SCN11A, SCN1A, SCN4B, SCN9A, SCNN1A, SCNN1D, SCNN1G, SCO1, SCO2, SCOC, SCP2, SCPEP1, SCRIB, SCRN2, SCRN3, SCRT2, SCTR, SCTR-AS1, SCUBE1-AS1, SCYL3, SDAD1,
SDAD1P1, SDC2, SDC3, SDCBP, SDCBP2, SDCBP2-AS1, SDCCAG8, SDE2, SDF2, SDF2L1, SDF4, SDHA, SDHAF3, SDHAF4, SDHAP2, SDHAP3, SDHB, SDHC, SDHD, SDK1, SDK2, SDR39U1, SDR42E1, SDS, SEC11A,
SEC11C, SEC13, SEC14L1, SEC16A, SEC1P, SEC22A, SEC22B, SEC22C, SEC23A-AS1, SEC23B, SEC23IP, SEC24A, SEC24B, SEC24B-AS1, SEC24C, SEC31A, SEC31B, SEC61A1, SEC61A2, SEC61B, SEC61G, SEC61G-DT, SEC62, SEC63, SECISBP2,
SECISBP2L, SECTM1, SEH1L, SEL1L, SELENOF, SELENOH, SELENOI, SELENOK, SELENOM, SELENOO, SELENOOLP, SELENOP, SELENOT, SELENOW, SELL, SELPLG, SEM1, SEMA3B, SEMA3C, SEMA3D, SEMA4A, SEMA4B, SEMA4C, SEMA4D, SEMA5A,
SEMA5B, SEMA6A, SEMA6B, SEMA6C, SEMA6D, SEMA7A, SENCR, SENP1, SENP2, SENP3, SENP6, SENP7, SENP8, SEPHS1, SEPHS1P6, SEPSECS, SEPTIN1, SEPTIN10, SEPTIN11, SEPTIN2, SEPTIN4-AS1, SEPTIN7, SEPTIN7-DT, SEPTIN7P13, SEPTIN7P2,
SEPTIN8, SEPTIN9, SEPTIN9-DT, SERAC1, SERBP1, SERF2, SERGEF, SERHL2, SERINC1, SERINC2, SERINC4, SERINC5, SERP1, SERPINA1, SERPINA9, SERPINB1, SERPINB10, SERPINB2, SERPINB6, SERPINB7, SERPINB8, SERPINE1, SERPINE2, SERPINF1, SERPINF2,
SERPING1, SERPINH1, SERPINI1, SERTAD1, SERTAD2, SERTAD3, SERTAD3-AS1, SERTAD4, SERTM1, SESN1, SESN2, SESN3, SET, SETBP1, SETD1A, SETD2, SETD3, SETD4, SETD5, SETD6, SETD9, SETDB1, SETDB2, SETMAR, SETX,
SEZ6, SF1, SF3A1, SF3A2, SF3A3, SF3B1, SF3B2, SF3B3, SF3B5, SF3B6, SFI1, SFMBT1, SFPQ, SFR1, SFSWAP, SFT2D1, SFT2D3, SFTA2, SFTPB, SFTPC, SFXN1, SFXN2, SFXN3, SFXN4, SFXN5,
SGF29, SGIP1, SGK1, SGK3, SGMS1, SGMS2, SGO1, SGO2, SGPL1, SGSH, SGSM1, SGSM2, SGSM3, SGTA, SH2B1, SH2B2, SH2B3, SH2D2A, SH2D3C, SH2D4A, SH2D6, SH3BGR, SH3BGRL3, SH3BP1, SH3BP2,
SH3BP4, SH3BP5L, SH3D19, SH3GL1, SH3GLB1, SH3GLB2, SH3PXD2B, SH3RF1, SH3RF2, SH3TC1, SH3TC2-DT, SH3YL1, SHANK2, SHARPIN, SHB, SHBG, SHC1, SHC4, SHCBP1, SHE, SHF, SHH, SHISA5, SHISAL2A, SHISAL2B,
SHKBP1, SHLD1, SHLD3, SHMT1, SHMT2, SHOC1, SHOC2, SHOX2, SHPK, SHPRH, SHQ1, SHROOM3, SIAE, SIAH1, SIAH2, SIDT1, SIDT2, SIGIRR, SIGLEC10, SIGLEC12, SIGLEC14, SIGLEC15, SIGLEC17P, SIGLEC5, SIGLEC6,
SIGLECL1, SIGMAR1, SIK2, SIK3, SIKE1, SIL1, SIM1, SIM2, SIMC1, SIN3A, SIN3B, SINHCAF, SIPA1L1, SIPA1L2, SIPA1L3, SIRAL1, SIRAL2, SIRPB1, SIRPB2, SIRT1, SIRT2, SIRT3, SIRT4, SIRT6, SIRT7,
SIVA1, SIX1, SIX5, SKA1, SKA2, SKA3, SKAP2, SKI, SKIC2, SKIC3, SKIC8, SKIDA1, SKIL, SKOR2, SKP1, SKP2, SLA, SLAIN1, SLAMF1, SLAMF6, SLAMF7, SLAMF8, SLBP, SLC10A3, SLC10A5,
SLC10A7, SLC11A1, SLC11A2, SLC12A2, SLC12A2-DT, SLC12A4, SLC12A6, SLC12A8, SLC12A9, SLC12A9-AS1, SLC13A3, SLC13A4, SLC15A2, SLC15A3, SLC15A4, SLC16A1, SLC16A14, SLC16A14P1, SLC16A3, SLC16A5, SLC16A6, SLC16A7, SLC16A9, SLC17A1, SLC17A5

Factor: VDR (vitamin D receptor)
